Organism: Homo sapiens
Source: Human Phenotype Ontology gene annotations

Genes with this phenotype in their diseases (13):
- PPP1R12A (protein phosphatase 1 regulatory subunit 12A): genitourinary and/or brain malformation syndrome (OMIM:618820, 1/8)
- WT1 (WT1 transcription factor): Denys-Drash syndrome (OMIM:194080, 1/1)
- WDR35 (WD repeat domain 35): Short rib-polydactyly syndrome, Verma-Naumoff type (ORPHA:93271, frequent)
- GATA3 (GATA binding protein 3): Hypoparathyroidism-sensorineural deafness-renal disease syndrome (ORPHA:2237, occasional); hypoparathyroidism-deafness-renal disease syndrome (OMIM:146255, occasional)
- HOXA13 (homeobox A13): hand-foot-genital syndrome (OMIM:140000, 13/13)
- AXIN1 (axin 1): caudal duplication (OMIM:607864)
- RBSN (rabenosyn, RAB effector): congenital myelofibrosis with anemia, neutropenia, developmental delay, and ocular abnormalities (OMIM:620939, 1/1)
- FZD2 (frizzled class receptor 2): autosomal dominant omodysplasia (OMIM:164745, 1/2)
- DYNC2I2 (dynein 2 intermediate chain 2): Short rib-polydactyly syndrome, Verma-Naumoff type (ORPHA:93271, frequent)
- DYNC2H1 (dynein cytoplasmic 2 heavy chain 1): Short rib-polydactyly syndrome, Verma-Naumoff type (ORPHA:93271, frequent)
- DYNC2I1 (dynein 2 intermediate chain 1): Short rib-polydactyly syndrome, Verma-Naumoff type (ORPHA:93271, frequent)
- IFT80 (intraflagellar transport 80): Short rib-polydactyly syndrome, Verma-Naumoff type (ORPHA:93271, frequent)
- INTU (inturned planar cell polarity protein): short-rib thoracic dysplasia 20 with polydactyly (OMIM:617925, 1/1)

Phenotype: Uterus didelphys
A malformation of the uterus in which the uterus is present as a paired organ as a result of the failure of fusion of the mullerian ducts during embryogenesis.
Identifier: HP:0003762
Synonyms: Didelphic uteri; Didelphic uterus; Didelphyc uterus; Doubling of uterus; Duplex uterus; Duplicated uterus
Parent terms: is a Abnormal uterus morphology
